microRNA set: KCNK16
Species: Homo sapiens
Database: miEAA, miRTarBase mature

microRNAs (5):
- hsa-miR-432-5p
- hsa-miR-578
- hsa-miR-1910-5p
- hsa-miR-6787-3p
- hsa-miR-7977
